# PMC6547541-13059 2019 1713 MOESM2 ESM.xlsx-PageRank DN-Unnamed 46

Organism: Homo sapiens
Source: Enrichr library Rummagene signatures
Set type: gene sets mined from supplementary tables of open-access papers
Resource: https://rummagene.com/

Labelled down (129):
- KDM2A (lysine demethylase 2A)
- NOS1 (nitric oxide synthase 1)
- USP16 (ubiquitin specific peptidase 16)
- RPLP0P6 (ribosomal protein lateral stalk subunit P0 pseudogene 6)
- JUN (Jun proto-oncogene, AP-1 transcription factor subunit)
- PRKD2 (protein kinase D2)
- ORC1 (origin recognition complex subunit 1)
- KIAA1958 (KIAA1958)
- TET2 (tet methylcytosine dioxygenase 2)
- SAV1 (salvador family WW domain containing protein 1)
- MED31 (mediator complex subunit 31)
- PBX1 (PBX homeobox 1)
- SPRED2 (sprouty related EVH1 domain containing 2)
- STRAP (serine/threonine kinase receptor associated protein)
- WWC1 (WW and C2 domain containing 1)
- TADA3 (transcriptional adaptor 3)
- PRKDC (protein kinase, DNA-activated, catalytic subunit)
- PAWR (pro-apoptotic WT1 regulator)
- INPPL1 (inositol polyphosphate phosphatase like 1)
- MNDA (myeloid cell nuclear differentiation antigen)
- TNFRSF1B (TNF receptor superfamily member 1B)
- TRIM24 (tripartite motif containing 24)
- MAVS (mitochondrial antiviral signaling protein)
- P2RY1 (purinergic receptor P2Y1)
- LEFTY1 (left-right determination factor 1)
- EIF2AK4 (eukaryotic translation initiation factor 2 alpha kinase 4)
- HAMP (hepcidin antimicrobial peptide)
- NAA60 (N-alpha-acetyltransferase 60, NatF catalytic subunit)
- RNF41 (ring finger protein 41)
- RBM39 (RNA binding motif protein 39)
- RAF1 (Raf-1 proto-oncogene, serine/threonine kinase)
- NKX6-1 (NK6 homeobox 1)
- NFYC (nuclear transcription factor Y subunit gamma)
- SAMHD1 (SAM and HD domain containing deoxynucleoside triphosphate triphosphohydrolase 1)
- LMNA (lamin A/C)
- SOX8 (SRY-box transcription factor 8)
- NSD3 (nuclear receptor binding SET domain protein 3)
- ZMIZ2 (zinc finger MIZ-type containing 2)
- RPLP0 (ribosomal protein lateral stalk subunit P0)
- UBXN2A (UBX domain protein 2A)
- PINK1 (PTEN induced kinase 1)
- SATB1 (SATB homeobox 1)
- RNF40 (ring finger protein 40)
- SCYL1 (SCY1 like pseudokinase 1)
- PPRC1 (PPARG related coactivator 1)
- S1PR1 (sphingosine-1-phosphate receptor 1)
- IGF2 (insulin like growth factor 2)
- TNIP2 (TNFAIP3 interacting protein 2)
- PTPA (protein phosphatase 2 phosphatase activator)
- NME1-NME2 (NME1-NME2 readthrough)
- MYBL2 (MYB proto-oncogene like 2)
- SMAD6 (SMAD family member 6)
- HNRNPUL1 (heterogeneous nuclear ribonucleoprotein U like 1)
- RHOG (ras homolog family member G)
- MKNK2 (MAPK interacting serine/threonine kinase 2)
- PROX1 (prospero homeobox 1)
- SIX3 (SIX homeobox 3)
- IRF5 (interferon regulatory factor 5)
- VTN (vitronectin)
- SMYD3 (SET and MYND domain containing 3)
- NME2P1 (NME2 pseudogene 1)
- TCF7L1 (transcription factor 7 like 1)
- SETD7 (SET domain containing 7, histone lysine methyltransferase)
- RGS2 (regulator of G protein signaling 2)
- NME2 (NME/NM23 nucleoside diphosphate kinase 2)
- TRIM62 (tripartite motif containing 62)
- PDPK1 (3-phosphoinositide dependent protein kinase 1)
- MYBBP1A (MYB binding protein 1a)
- HMG20B (high mobility group 20B)
- MECP2 (methyl-CpG binding protein 2)
- RUVBL2 (RuvB like AAA ATPase 2)
- KAT5 (lysine acetyltransferase 5)
- TICAM1 (TIR domain containing adaptor molecule 1)
- PNRC1 (proline rich nuclear receptor coactivator 1)
- XRCC6 (X-ray repair cross complementing 6)
- LTF (lactotransferrin)
- MRTFA (myocardin related transcription factor A)
- PTPN22 (protein tyrosine phosphatase non-receptor type 22)
- TNFSF13 (TNF superfamily member 13)
- SORBS3 (sorbin and SH3 domain containing 3)
- MACROH2A2 (macroH2A.2 histone)
- RPL7 (ribosomal protein L7)
- PIWIL2 (piwi like RNA-mediated gene silencing 2)
- MED12 (mediator complex subunit 12)
- POM121B (POM121 transmembrane nucleoporin B (pseudogene))
- ZBTB16 (zinc finger and BTB domain containing 16)
- SMG5 (SMG5 nonsense mediated mRNA decay factor)
- TFPT (TCF3 fusion partner)
- SRPK1 (SRSF protein kinase 1)
- STAT1 (signal transducer and activator of transcription 1)
- PYHIN1 (pyrin and HIN domain family member 1)
- PTK2B (protein tyrosine kinase 2 beta)
- RLIM (ring finger protein, LIM domain interacting)
- SMARCD3 (SWI/SNF related BAF chromatin remodeling complex subunit D3)
- SSB (small RNA binding exonuclease protection factor La)
- POM121C (POM121 transmembrane nucleoporin C)
- ZBTB7A (zinc finger and BTB domain containing 7A)
- NPNT (nephronectin)
- POM121 (POM121 transmembrane nucleoporin)
- KLF6 (KLF transcription factor 6)
- TSKU (tsukushi, small leucine rich proteoglycan)
- TCF3 (transcription factor 3)
- PIM1 (Pim-1 proto-oncogene, serine/threonine kinase)
- STK16 (serine/threonine kinase 16)
- RPS2 (ribosomal protein S2)
- YAP1 (Yes1 associated transcriptional regulator)
- IRF7 (interferon regulatory factor 7)
- TRIM8 (tripartite motif containing 8)
- NR2F2 (nuclear receptor subfamily 2 group F member 2)
- ZFP36 (ZFP36 zinc finger CCCH-type)
- MAP3K5 (mitogen-activated protein kinase kinase kinase 5)
- HMGA1 (high mobility group AT-hook 1)
- LSM14A (LSM14A mRNA processing body assembly factor)
- MTA2 (metastasis associated 1 family member 2)
- NFKBIL1 (NFKB inhibitor like 1)
- ZNF710 (zinc finger protein 710)
- SLC9A1 (solute carrier family 9 member A1)
- NFKB2 (nuclear factor kappa B subunit 2)
- ZNF362 (zinc finger protein 362)
- ZNF597 (zinc finger protein 597)
- NCOA2 (nuclear receptor coactivator 2)
- POLR2H (RNA polymerase II, I and III subunit H)
- EGLN2 (egl-9 family hypoxia inducible factor 2)
- SMARCD1 (SWI/SNF related BAF chromatin remodeling complex subunit D1)
- PDPK2P (3-phosphoinositide dependent protein kinase 2, pseudogene)
- RBPJ (recombination signal binding protein for immunoglobulin kappa J region)
- MKKS (MKKS centrosomal shuttling protein)
- PLA2G1B (phospholipase A2 group IB)
- U2AF2 (U2 small nuclear RNA auxiliary factor 2)

Study: PMC6547541
